Organism: Xenopus tropicalis
Source: Alliance of Genome Resources disease annotations
Evidence codes: IEA electronic annotation

Associated genes (8):
- bmp6 (bone morphogenetic protein 6): implicated via orthology, IEA based on gbb (Dme)
- bmp7.2 (bone morphogenetic protein 7, gene 2): implicated via orthology, IEA based on gbb (Dme)
- bmp7 (bone morphogenetic protein 7, gene 1): implicated via orthology, IEA based on gbb (Dme)
- acvr1 (activin A receptor type 1): implicated via orthology, IEA based on ACVR1 (Hsa), Acvr1 (Mmu), sax (Dme)
- bmp4 (bone morphogenetic protein 4): implicated via orthology, IEA based on Bmp4 (Mmu)
- bmp8 (bone morphogenetic protein 8 (osteogenic protein 2)): implicated via orthology, IEA based on gbb (Dme)
- acvrl1 (activin A receptor like type 1): implicated via orthology, IEA based on sax (Dme)
- bmp5 (bone morphogenetic protein 5): implicated via orthology, IEA based on gbb (Dme)

Disease: fibrodysplasia ossificans progressiva
A connective tissue disease that is characterized by progressive ossification of skeletal muscle, fascia, tendons, and ligaments and has material basis in heterozygous mutation in the ACVR1 gene.
Identifier: DOID:13374
Synonyms: ACVR1-RELATED CONDITION; FOP; myositis ossificans progressiva; progressive myositis ossificans; progressive ossifying myositis; stone man syndrome
Parent terms: is a autosomal dominant disease; is a connective tissue disease
